microRNA set: Progesterone-mediated oocyte maturation
Species: Rattus norvegicus
Database: miEAA, KEGG mature

microRNAs (12):
rno-miR-378a-3p rno-miR-290 rno-miR-350 rno-miR-24-3p rno-miR-1-3p rno-miR-320-3p rno-miR-30e-5p rno-miR-15b-5p rno-miR-384-5p rno-miR-206-3p rno-let-7a-5p rno-miR-30c-1-3p
